GO term: maintenance of protease location in mast cell secretory granule
Species: Sus scrofa
Database: Gene Ontology annotations
Description: A process in which a protease is maintained in a secretory granule in a mast cell and prevented from moving elsewhere.
Identifier: GO:0033373
Synonyms: mast cell protease retention
Parent terms: is a maintenance of protein location in mast cell secretory granule; part of protease localization to mast cell secretory granule
Aspect: biological process
Evidence codes: IBA biological aspect of ancestor

Genes annotated directly (1):
- SRGN (serglycin): involved in, IBA
